# Reactive Oxygen Species

Organism: Homo sapiens
Source: Harmonizome dataset CTD Gene-Chemical Interactions
Set type: chemical
Association: gene-chemical associations by manual literature curation
Measurement: association by literature curation

Molecules or ions formed by the incomplete one-electron reduction of oxygen. They contribute to the microbicidal activity of phagocytes, regulation of signal transduction and gene expression, and the oxidative damage to biopolymers. (Chemical Entities of Biological Interest Ontology, CHEBI_26523)

Genes (212):
UROD, TXNIP, B2M, GAS5, GFAP, HRAS, BCAR1, SNCA, NAMPT, SLC7A11, PRNP, THBS2, AR, MAP2K4, ELANE, GCLC, PINK1, ATP6V1A, LHB, PON1, LGALS1, SPTAN1, UCP2, NFKBIA, ABCB6,
PRKG1, STK17A, CCR5, AKR1C1, S100A8, FASLG, CYP1A1, TNFSF10, MGST1, AKR7A2, PDX1, MAPK10, HGF, SRC, PPARA, MAPK1, PLD1, ZNF143, PRKCA, HSPB1, AGT, MCL1, XDH, AGER, BIRC2,
NOS3, IL2, AHR, HIF1A, TXN, MMP9, IFNG, CCL2, SELENOK, IKBKB, BECN1, BMI1, S100B, TRPC6, CXCL2, PTK2, NOS1, ACO2, BCL2, H2AX, MTOR, NOS2, NFAT5, PRKAA1, PLD2,
FN1, EDN1, TGFB1, PXN, CXCR3, NDUFS4, FOS, CYBA, CAV1, IGF1, RAC1, DAG1, PRKCE, FTH1, TRPV1, ATP13A2, HSPD1, BIRC5, CD40LG, GPX1, FGFR2, MAP2K1, GLUL, IFNB1, CSF2,
CCND1, CCL5, SOD2, NFE2L2, PTMA, PRKAA2, TP53, COL6A1, CXCL9, XRCC1, SLC30A3, CASP3, CASP7, PTGS1, MAPK14, TYR, SHC1, SOD1, TNF, PARP1, STAT3, PDGFB, TRAP1, SLC30A10, LDHA,
APP, NGB, CTNNB1, IRF1, PRKN, MAP3K5, PML, IL18, S100A7, ATF6, CBS, SIRT1, CD44, XBP1, ODC1, CAVIN1, CASP9, HMOX1, AKR1C2, TLR4, APEX1, UCP1, RALA, MT-CO2, EIF2A,
MAP3K7, EGR1, CYP2E1, ADIPOQ, MAPK11, NOX1, NGF, MT2A, DDIT3, MMP1, ATP5PF, XIAP, HBEGF, KHK, UCP3, PPARG, BIRC3, ALOX5, EPO, NFKBIB, AGRN, ALDH2, CD28, GCLM, IER3,
PRDX6, PKM, IL6, EDNRA, MAPK3, MT-ATP6, AKR1B1, IL1B, ATF4, MYC, CASP8, NDUFA13, SDC2, PDGFA, EGFR, PTGS2, PRODH, ESR2, NCF1, FAS, HSBP1, AQP4, CCL11, AIFM1, MMP2,
IL5, LEP, PRKCD, MAPK8, MAPK9, PPARGC1A, JUN, ATP6V0C, BID, RNF7, CAT, KCNH2

Link: http://ctdbase.org/detail.go?type=chem&acc=D017382
